Organism: Rattus norvegicus
Source: SMPDB, Enrichment Map gene sets
Note: members projected from human orthologs

Genes (13):
Pfkp, Prps2, Rpe, Pgls, G6pd, Fbp1, Aldoart2, Tktl2, Gpi, Rbks, Taldo1, Pgm1, Rpia

Pathway: Pentose Phosphate Pathway
Identifier: SMP0087400
